RHD (Homo sapiens): relations recorded in curated interaction databases

RHD interacts with AQP6 (IntAct/BioGRID) [PMID 32296183]; BAZ1B (BioGRID) [PMID 16603771]; CREB3L1 (IntAct/BioGRID) [PMID 32296183]; MUC1 (IntAct/BioGRID) [PMID 32296183]; SCN3B (IntAct/BioGRID) [PMID 32296183]; SSMEM1 (IntAct/BioGRID) [PMID 32296183]; TMEM14B (IntAct/BioGRID) [PMID 32296183]; TMEM237 (IntAct/BioGRID) [PMID 32296183].